# FILGOTINIB

Organism: Homo sapiens
Source: DGIdb

Targets (6):
- ALK (ALK receptor tyrosine kinase): JAX-CKB
- TYK2 (tyrosine kinase 2): inhibitor; GuideToPharmacology
- JAK3 (Janus kinase 3): inhibitor; GuideToPharmacology
- JAK2 (Janus kinase 2): inhibitor; GuideToPharmacology, TdgClinicalTrial
- JAK1 (Janus kinase 1): inhibitor; ChEMBL, GuideToPharmacology, TdgClinicalTrial
- EML4 (EMAP like 4): JAX-CKB
